Organism: Homo sapiens
Source: Probes & Drugs

Targets (4):
- EIF5B (eukaryotic translation initiation factor 5B): biochemical pActivity 6.63
- HMOX2 (heme oxygenase 2): biochemical pActivity 6.92
- MET (MET proto-oncogene, receptor tyrosine kinase): inhibitor; biochemical pActivity 6.45; drug target
- OPA1 (OPA1 mitochondrial dynamin like GTPase): biochemical pActivity 7.77

Compound: TIVANTINIB
